# PERAZINE

Organism: Homo sapiens
Source: DSigDB
Evidence: PubChem bioassay activity

Targets (1):
- EHMT2 (euchromatic histone lysine methyltransferase 2): Potency 28.1838 uM
